Gene set: naproxen
Species: Homo sapiens
Database: Harmonizome dataset GeneRIF Biological Term Annotations
Description: A methoxynaphthalene that is 2-methoxynaphthalene substituted by a carboxy ethyl group at position 6. Naproxen is a non-steroidal anti-inflammatory drug commonly used for the reduction of pain, fever, inflammation and stiffness caused by conditions such as osteoarthritis, kidney stones, rheumatoid arthritis, psoriatic arthritis, gout, ankylosing spondylitis, menstrual cramps, tendinitis, bursitis, and for the treatment of primary dysmenorrhea. It works by inhibiting both the COX-1 and COX-2 enzymes. (Chemical Entities of Biological Interest Ontology, CHEBI_7476)
Set type: biological term
Association: gene-biological term associations from literature-supported statements describing functions of genes
Measurement: association by literature curation

Genes (2):
APP, PTGS2
